microRNA set: HOXD3
Species: Homo sapiens
Database: miEAA, miRTarBase mature

microRNAs (27):
- hsa-miR-4763-3p
- hsa-miR-4271
- hsa-miR-6132
- hsa-miR-4747-5p
- hsa-miR-6820-5p
- hsa-miR-3202
- hsa-miR-1247-3p
- hsa-miR-8072
- hsa-miR-4749-5p
- hsa-miR-6836-5p
- hsa-miR-17-3p
- hsa-miR-4329
- hsa-miR-4467
- hsa-miR-31-5p
- hsa-miR-4706
- hsa-miR-203a-3p
- hsa-miR-4725-3p
- hsa-miR-3179
- hsa-miR-769-5p
- hsa-miR-335-5p
- hsa-miR-4786-5p
- hsa-miR-4324
- hsa-miR-3960
- hsa-miR-5196-5p
- hsa-miR-1207-5p
- hsa-miR-6780b-5p
- hsa-miR-4781-5p
